# RRM2B

Organism: Homo sapiens
Source: miEAA, NPInter mature

microRNAs (23):
hsa-miR-767-3p, hsa-miR-4255, hsa-miR-4311, hsa-miR-3187-3p, hsa-miR-1244, hsa-miR-3130-3p, hsa-miR-556-3p, hsa-miR-514b-3p, hsa-miR-548x-3p, hsa-miR-513c-5p, hsa-miR-573, hsa-miR-137-3p, hsa-miR-943, hsa-miR-577, hsa-miR-181a-2-3p, hsa-miR-4310, hsa-miR-567, hsa-miR-134-5p, hsa-miR-3118, hsa-miR-4264, hsa-miR-545-3p, hsa-miR-3120-3p, hsa-miR-221-3p
